Joubert syndrome 18
Homo sapiens, GenCC gene-disease validity submissions

Identifier: MONDO:0013896

Genes (1):
- TCTN3 (tectonic family member 3): strong (autosomal recessive, Labcorp Genetics (formerly Invitae)) PMID:2692869 PMID:22883145; strong (autosomal recessive, PanelApp Australia) PMID:22883145 PMID:25118024
